Compound: GUANINE
Species: Homo sapiens
Database: Probes & Drugs

Targets (5):
- PNP (purine nucleoside phosphorylase): biochemical pActivity 5.3
- GCH1 (GTP cyclohydrolase 1): inhibitor
- REP: biochemical pActivity 5.73
- STXA: cellular pActivity 4.94
- FOLK: biochemical pActivity 4.42
